NURSA Protein-Protein Interactions
Organism: Homo sapiens
Source: Harmonizome
Protein-protein interactions inferred from membership in complexes

SPTY2D1: SPATS2
  SPT2, Suppressor of Ty, domain containing 1 (S. cerevisiae).  (NCBI Entrez Gene Database, 144108)
BEND3: NIPBL
  BEN domain containing 3.  (NCBI Entrez Gene Database, 57673)
MEPCE: LARP7, HEXIM1, CCNT1
  methylphosphate capping enzyme.  (NCBI Entrez Gene Database, 56257)
ATF7: ATF2, JUNB
  activating transcription factor 7.  (NCBI Entrez Gene Database, 11016)
ABCF3: TNPO1, TRAFD1
  ATP-binding cassette, sub-family F (GCN20), member 3.  (NCBI Entrez Gene Database, 55324)
CFAP61: PICK1, H2AC14, SERPINA10, ZBTB11, NFYA, BRCC3
  cilia and flagella associated protein 61.  (NCBI Entrez Gene Database, 26074)
LSM12: ATXN2
  LSM12 homolog (S. cerevisiae).  (NCBI Entrez Gene Database, 124801)
LRRFIP2: FLII
  leucine rich repeat (in FLII) interacting protein 2.  (NCBI Entrez Gene Database, 9209)
EXOC8: USF3, CTBP2, THEMIS, LTBP2
  exocyst complex component 8.  (NCBI Entrez Gene Database, 149371)
LACRT: LCN1
  lacritin. The protein encoded by this gene is highly expressed in the lacrimal glands and localized primarily to secretory granules and secretory fluid. It augments lacrimal acinar cell secretion, promotes ductal cell proliferation, and stimulates signaling through tyrosine phosphorylation and release of calcium. [provided by RefSeq, Jul 2008] (NCBI Entrez Gene Database, 90070)
LRRC1: CUX1
  leucine rich repeat containing 1.  (NCBI Entrez Gene Database, 55227)
DNAJB4: DNAJB1
  DnaJ (Hsp40) homolog, subfamily B, member 4. DNAJB4 belongs to the evolutionarily conserved DNAJ/HSP40 protein family. For background information on the DNAJ family, see MIM 608375.[supplied by OMIM, Mar 2008] (NCBI Entrez Gene Database, 11080)
PRSS55: LRRC10, RNF123, IFT172, PTEN
  protease, serine, 55. This gene encodes a member of a group of membrane-anchored chymotrypsin (S1)-like serine proteases. The enocoded protein is primarily expressed in the Leydig and Sertoli cells of the testis and may be involved in male fertility. Alternate splicing results in multiple transcript variants. [provided by RefSeq, Sep 2010] (NCBI Entrez Gene Database, 203074)
CPSF2: CPSF3, WDR33, CPSF1, CSTF2, CPSF4, CSTF2T
  cleavage and polyadenylation specific factor 2, 100kDa.  (NCBI Entrez Gene Database, 53981)
CALML3: SERPINB3, PKP1
  calmodulin-like 3.  (NCBI Entrez Gene Database, 810)
LRRC10: RNF123, PRSS55, IFT172, PTEN, TANC2
  leucine rich repeat containing 10.  (NCBI Entrez Gene Database, 376132)
DPYSL3: DPYSL2, UBQLN4, PRPF40A, CASP7, SCN2A
  dihydropyrimidinase-like 3.  (NCBI Entrez Gene Database, 1809)
FAM124B: NFYA, CTSD, SARS1, SUB1
  family with sequence similarity 124B.  (NCBI Entrez Gene Database, 79843)
PAPOLA: ARG1, PPL, TGM3, CDC42BPG
  poly(A) polymerase alpha. The protein encoded by this gene belongs to the poly(A) polymerase family. It is required for the addition of adenosine residues for the creation of the 3'-poly(A) tail of mRNAs. Alternatively spliced transcript variants encoding different isoforms have been found for this gene. [provided by RefSeq, Oct 2011] (NCBI Entrez Gene Database, 10914)
ATAD5: PRC1
  ATPase family, AAA domain containing 5.  (NCBI Entrez Gene Database, 79915)
STRN4: STRN, CTTNBP2NL, STRN3, STRIP1, MOB4
  striatin, calmodulin binding protein 4.  (NCBI Entrez Gene Database, 29888)
KDM3B: GAPVD1, ARHGEF10, ACTBL2
  lysine (K)-specific demethylase 3B.  (NCBI Entrez Gene Database, 51780)
AFAP1L2: VPS13B, CLPP, TYK2, ITPKA, FGF20, COX4I1
  actin filament associated protein 1-like 2.  (NCBI Entrez Gene Database, 84632)
HSCB: PUM2
  HscB mitochondrial iron-sulfur cluster co-chaperone.  (NCBI Entrez Gene Database, 150274)
SSBP3: SSBP4, LDB1
  single stranded DNA binding protein 3.  (NCBI Entrez Gene Database, 23648)
MLLT3: AFF4, AFF1, ELL2
  myeloid/lymphoid or mixed-lineage leukemia (trithorax homolog, Drosophila); translocated to, 3.  (NCBI Entrez Gene Database, 4300)
CEP85: DOCK4, ELMO2
  centrosomal protein 85kDa. This gene encodes a protein that belongs to the centrosome-associated family of proteins. The centrosome is a subcellular organelle in the animal cell that functions as a microtubule organizing center and is involved in cell-cycle progression. Alternate splicing results in multiple transcript variants. [provided by RefSeq, Jul 2013] (NCBI Entrez Gene Database, 64793)
NPAT: PHF3, SLX4, CDT1, DDX27, MAGEH1, PPP2R3B
  nuclear protein, ataxia-telangiectasia locus.  (NCBI Entrez Gene Database, 4863)
TOX4: PPP1R10
  TOX high mobility group box family member 4.  (NCBI Entrez Gene Database, 9878)
TFIP11: PAXBP1, DDX56
  tuftelin interacting protein 11. TFIP11 is a nuclear speckle-localized protein that may play a role in spliceosome disassembly in Cajal bodies (Stanek et al., 2008 [PubMed 18367544]).[supplied by OMIM, Apr 2009] (NCBI Entrez Gene Database, 24144)
